Transcription factor: INO4 (Ino4p)
Species: Saccharomyces cerevisiae
Database: TFLink, small- and large-scale evidence

Targets (1556):
HTZ1 NPL4 ECM9 REX3 VPS35 RKM4 AGP1 FAF1 UBP10 MRP13 LYP1 RRP9 CAK1 CAR2 ANB1 HNM1 HEF3 OSW2 TGS1 HOL1 DSS1 OLI1 VTC3 GPD2 HMS2
YOR1 FLO10 EMP70 EMI2 YHC1 RRT15 TDA8 TIP1 DSE3 CIN1 ENB1 MRP7 SAP30 SET2 HSC82 STM1 RPS4B MATALPHA1 SWC7 SPS100 TYE7 STO1 RPS8A GRE3 VTH2
CAB3 SIL1 TPO1 DPB11 MMP1 SED1 MRPL32 SPO24 SND3 TEL2 OPI3 GIS1 BPT1 SDA1 NQM1 CPT1 MRPL17 PDE2 SUT1 ERG5 VHR1 NUR1 IAH1 YLF2 DGR1
NAM2 CDC8 CRH1 CTM1 PSD2 CUS2 ERG26 NAM9 KEL2 UPC2 MCK1 DUT1 SRC1 UMP1 MIX17 PWP2 UBR2 CNM67 ITR1 AAD3 MRP17 CRD1 RAD50 ELP3 SAC6
CBC2 PMP2 SMF3 ISU1 EKI1 LCL1 ALR2 PMT3 TMA22 SPL2 YHM2 RPS14A KRE28 COG4 GFD1 REC102 DER1 DIF1 WAR1 RPL16A SHE9 ELP2 MIC19 BAT2 SSF1
DLD1 CUS1 MCM1 HXT17 LSC2 NPR3 VTS1 MHP1 OCA5 SNO2 VPS3 HIS6 PRP38 HIR3 SNA2 FRT2 YHP1 EMP47 MAK31 VPS36 MSN2 FHN1 RQC2 SNF6 KTI11
POA1 BDH2 UBP5 PSK2 REV1 DAP1 DMA1 HSP10 LTP1 RAD2 SPC25 PHO84 MRPL11 MAS1 MSB2 CLN3 UBC13 MRPS5 POL31 PHO4 PUT4 NRG2 ATG16 TOM22 RNR3
CRN1 IMG1 KAE1 SOF1 SSC1 NSE4 THI3 CCM1 CWP1 STP2 MED8 YPK3 QRI7 MRPL13 ALE1 GPI17 SPO23 GPI14 INO2 THI72 PEX17 HTD2 RSC30 RTS3 TYW1
CIS3 CUZ1 MEP3 MON1 FYV8 PDR8 SSA1 MET2 MRPS18 RPL37B ADD37 PIM1 TY1B-NL2 ADE3 SKS1 COA6 HXT3 ANP1 HUG1 ERG11 SPO73 REC8 PLB3 CIT2 MRS3
SSA2 SAM3 RPS22B RML2 FMP27 ACC1 RSM22 ISD11 NDJ1 RNR4 ARB1 DAL4 FUR1 PHB2 PSD1 PTK2 ORM2 BUD5 VPH2 YOP1 BAP3 HRD1 AAD15 SPP41 SGV1
CSL4 CSM1 PET112 CBF2 BUR6 PCI8 CCP1 PET54 MIA40 GND1 TDH1 IMG2 MVB12 GSC2 SWI5 LSO2 CPR6 PMP3 SWI1 MRPL24 BFR2 TVP18 ERG9 UBA2 RPN6
SLM4 TPM1 REV7 MOG1 COR1 TIR1 ERP3 RPL11A TIR3 PYC1 APE1 RPL31A NRT1 ESC1 RPL8B COX10 NAS6 POP7 MER1 AMN1 TFB2 GAT2 RSM10 MRPL8 HCM1
POL1 ACS2 MET4 MRPL39 IML1 DFG5 HXT2 FIG2 SEC61 RPS24A YAP1801 ERO1 BEM4 ARF2 LOT5 NUP120 GLN1 ATC1 ALG1 AAD4 GUP1 VPS25 KAR2 MUK1 HXT12
SRB7 FAS2 PAA1 RIX7 YAT1 VAM3 FHL1 PHO92 TIP20 ZWF1 SAM50 SOD1 ATG12 HSH49 STL1 TMA108 MRP21 EPL1 ADH5 MAM33 ICT1 PYK2 RSC1 MSK1 RPL19B
TUP1 SMF1 RFC5 VHR2 ENA5 DIT2 LST8 RPN9 SPR28 CDC19 EEB1 ROK1 NNK1 TEP1 YEA6 NTG2 COX11 MSI1 FCY2 MTQ1 KSP1 URM1 VPS1 COG7 PES4
HXT4 HMS1 PHO86 POR1 PHM6 CCC2 SSN3 YMR1 ARA2 YJU2 PHO89 FPR2 LYS21 TIM23 YPT31 NUP100 TRM11 CUP1-2 SYG1 SYC1 PAU1 PRP8 MSW1 PLB1 TPT1
RPS5 CCH1 URA7 IES5 SLX8 RCL1 MCD4 ENA1 NBP2 YTH1 SPO74 SNF4 DET1 UBX2 DPH5 ACO1 AAR2 SEC21 MRPL15 RAD59 DAP2 PHM8 VPS75 MSH3 MNN1
FAT1 CYM1 PGK1 STB6 NIP1 JJJ2 LCB5 SNX41 SWS2 IRC23 SES1 MSD1 AKR2 PRP46 KRE5 RPS6B YCK2 AAC3 RRG7 GLT1 ATP2 TRS130 BNR1 PSY4 ATG5
IZH1 RFA2 YEF1 RMI1 RPS1A DNM1 MET8 ATG7 RSM23 NPA3 PHO87 FRE2 SCW4 DIT1 SSF2 NUP42 RRI2 HMG1 SPB1 PPX1 LPX1 PEX12 YRM1 MVP1 RHO5
INO4 RIB7 PEX10 APP1 MRX1 TRM732 IST2 WHI2 HPF1 SAP4 YAK1 RPB10 NUP192 GTS1 APC1 SCT1 ERV1 MRD1 SEC24 FUI1 PIS1 ROD1 BOS1 DRE2 LDS1
PDR18 CYB2 DCV1 MRPL31 RPL3 HXT7 GPT2 NOT5 YBP1 HOG1 ASN2 ELO3 RPS22A INM2 RPL2B PUT1 FAS1 RET2 AFG1 INP51 SOL2 RNT1 YRF1-5 ENO2 PMU1
UTP23 RRG1 COS4 ASF1 VBA2 BSC1 MSS51 SFG1 CMC4 TAD1 MPD1 UTR5 MRPL20 SHY1 CDC48 NMA2 CYT2 KCC4 MET5 FSH1 BUD27 GTO1 FLO9 FAR11 RIM8
SEY1 ATP5 STB3 DON1 RPL17B POL5 FZO1 OCA6 CGR1 HSV2 TSA1 URK1 DOS2 MOD5 ECM25 SPO19 RPL33B TAT1 SPR1 GYP7 MPH1 RHO2 SPT6 RPL6B MPP10
RPL43B AYT1 TRE1 RSB1 RIF2 GON7 PRM10 FMC1 ADR1 FMP48 UPS2 PBA1 REA1 REG2 ATG34 GLC7 CHO1 POL32 PET494 MRPL6 PST2 COX23 PMR1 ARH1 CCW22
TOM20 UBI4 MGR2 THI21 MDL2 ESF1 HXT14 RAD54 MRPS8 CDC39 YRF1-2 APL3 ROM2 IRC22 MNP1 NCE103 PAM17 OSH6 EXG1 KRE33 LSM12 FAA1 ATG1 YME2 SSU1
CYT1 NNF2 MDY2 MAM3 DIB1 MLC2 NUS1 FLC2 RPS6A ADD66 RFA3 RSM18 ADI1 CUP2 NTG1 DSF2 RER1 UTP6 CST6 TPO4 HST3 POL3 DYN2 KTR1 ENT5
RPL35B SRX1 EBS1 JHD1 MRPL25 TAH1 SPS2 PEX4 SEC20 SUN4 ILV5 SPO16 UBC11 ALD6 CLU1 GAT1 RRP14 PRM2 UBA1 CHO2 IPT1 RPL12B GTT1 RRT5 AST1
DHR2 ICL1 NET1 FLO1 LHS1 GAC1 MPC2 CHS6 TRM5 DNA2 CBP1 ERG28 PIR5 ECM5 MSS116 FMS1 SEC16 GSY1 NOT3 CDC20 LOC1 LCD1 KSS1 RTA1 CDS1
ARL3 OAZ1 BSC6 IGD1 IFM1 LYS14 RPI1 MUM3 HXT11 IZH4 HCS1 DBR1 CSR1 SNT309 RIT1 TRS33 MOT2 ACP1 NCA2 ASK10 SUE1 ERG1 GAL3 RDL1 HXT6
DYS1 EMW1 RPL4B IKI3 FOL1 BNA3 ABM1 HYP2 SAL1 CBF5 MCM22 SNT1 CRC1 SMT3 SUV3 NIC96 RTP1 LSM6 KNH1 PCL9 NRG1 MAK16 MRS1 MPP6 COQ3
TGL2 DXO1 RPL7B DAN1 UTR2 SAP155 OCA4 CCA1 NIT3 MRPL36 TEF4 APN2 BCY1 CMC2 DOT6 SOK2 NOP1 AFT2 NIS1 CWC23 RPT4 NEW1 SCW11 RPL15B DAN4
RPO41 TCD2 PUS6 PHO5 MSM1 ECM3 SLU7 PFA4 NNT1 PHO81 YRF1-4 RPS7A ATM1 AFG3 MRPL1 AUS1 SPR3 ATG33 HMRA2 RPA43 PDR3 SAW1 NDE1 RIC1 GLY1
NCA3 HSP104 MET3 ARD1 AHC1 SPR6 RNR2 PTP3 ACA1 SLM5 LIP2 VPS45 SDS23 ARO9 RNH202 MST1 RSF2 MRP49 GIP3 ECM18 VAM6 CTT1 BSP1 ARL1 MCH2
JLP1 IMH1 ECM38 RPA14 DDR2 TPO2 VEL1 MDL1 AXL1 FMP41 FYV6 GCN4 GDE1 RSM28 PLC1 MAD3 LSM7 HIS4 SPT8 RPS9A PEX6 TEX1 DBP7 RAM1 TAF14
ABF2 BDS1 EPT1 SPE1 SUI2 SPO77 RPS4A PBP1 PMP1 SCO1 FRS2 MDM35 VMA13 CYS4 ZIP1 COS5 TPA1 EDC2 PGA2 UBC12 RPL26B RSE1 ABZ1 THI13 RKI1
NAT2 RMD9 RPL36A TOM1 YOX1 EGD1 MLH2 RPL21A STR3 SPS4 SPS1 STT4 MRPS28 RPC40 RRD2 GAT3 SMA1 IDP3 PBI2 HIM1 COG1 ATG40 PFS1 ADY2 RPL27A
MRF1 SIP3 RSA3 SSP2 YDC1 ALD4 MSR1 VMA6 ATP14 COQ8 YRF1-1 CUR1 HO MGM1 RGA1 GTR1 HOP1 SNN1 SSO1 CWP2 MIC26 ECM22 IMD2 SAE2 SNF11
CUP9 MUS81 CHS1 TDH2 FIR1 FYV10 MRPL23 BRP1 RPA34 TFS1 HAP5 MCH5 CIN5 SDC1 SEC27 AIM44 ACB1 SIT4 PXR1 YEA4 CWC25 ADO1 PKH1 STE3 SOL1
PEP7 NTA1 ROX3 MRPS35 RMD6 SKM1 OLE1 MGR1 MAM1 MRPL50 SNO3 MGA2 RSM19 CDC26 EFB1 RPS23A COS9 KRE6 LRS4 COT1 NUP1 ISA2 DUG3 URA8 ATP11
RPS2 VHT1 IZH3 SRY1 XPT1 MSS2 RPL23B GAS1 ACH1 BPH1 SSM4 PLM2 APL4 GPM1 CBP4 UME6 HAT2 PTI1 HXT5 THI22 MET13 MEP1 PCP1 CYC3 ERG20
KAR1 NOP13 PCL10 PDR5 KIP2 MSO1 PDR16 SNO4 DID2 CYK3 CLP1 PDR11 RPA190 MIT1 RGA2 KAR4 VHS1 TLG2 PDR15 RNR1 NDT80 HEM2 SPO71 RPL24B MET30
PET123 PRS2 MRPL3 SPG4 PEX30 SFH5 MRPL9 CTH1 STE20 SYF1 RAD3 TMA20 SLN1 PIL1 DFM1 WTM2 SLH1 CBT1 RCK2 NFU1 MRPL7 UFO1 MRPL27 ATP23 SLM3
HMT1 PAC1 YRF1-3 TDP1 YNG1 UGA2 YUH1 CTS2 YRF1-6 THO1 TCM62 MKS1 AHP1 MRPL16 FAA4 EBP2 ART5 CSE4 PTM1 RKM3 PCL1 CTR1 CSR2 UBC4 IRC13
CYC1 LEU2 OSH7 TOP2 RPS3 ERR3 BET4 ZEO1 STE4 RGC1 LGE1 SAM35 MF(ALPHA)1 RSM7 HOR7 MSS4 ALF1 FET3 CUP1-1 BCS1 UGO1 MCT1 MRPS9 MTF2 RAD23
YEF3 HUA1 NSP1 GTT3 ELO2 TIM13 MIG1 HXT13 WTM1 GRX5 ARG4 OYE3 CDA2 LYS9 PSP2 TEM1 DSE4 MNS1 HBS1 VID22 ISC1 VID24 SHE2 ARN1 VPS27
PIH1 LAM1 UBP16 CLB2 LPP1 ARC18 SPO13 RXT3 TIM10 IES6 BNA5 RPN11 RAD9 SHR3 RCO1 PAU23 MRP51 SOH1 SGA1 GID8 RPB4 COX8 BMT5 EOS1 RAD16
PDC6 BUD31 GPP1 GPB1 PEX32 TPI1 JEN1 TLD1 HRK1 RAD34 FMT1 MRPL40 SPO11 TRM12 RRT1 MEF1 GIT1 PDR1 SVS1 TOP3 MSE1 SRD1 MRP4 RPT6 IRC10
RGM1 COY1 RRT12 SPT14 SAM2 SEC63 SPP382 BCH1 RRF1 SPS22 DAL3 ADP1 DAK1 AVT4 MRPL37 MTH1 CPA2 OXR1 APS2 PRP43 PDI1 BOI1 YTA7 GUT2 EFT1
XBP1 RPS23B PRE8 INO80 NSG2 RPS1B RGT2 RPS19A GUT1 RPL4A COQ1 VPS54 FRK1 MOT1 PET130 ERG3 UBC8 PEX27 PHO2 RIM4 MSC6 TRS65 CKA1 ISM1 RSF1
IME1 RHO3 MRPL28 ARR2 RAD14 HXK1 PUP2 VTA1 TEC1 TOM70 NSR1 GDH1 TRK2 SEC39 VMR1 RPS18A GAL2 THI7 SPT16 CAC2 SUL2 PRM7 RIX1 ECM15 RRP17
MSS1 CIC1 MET17 HUA2 URB1 GIS4 KIC1 IDH1 BLM10 YIP3 GPP2 DIA4 KTR3 HSP60 CQD2 VAC14 KRE9 EMI1 MHT1 UFD2 SPO22 SCJ1 UBX6 RPL12A EHT1
ABZ2 CDH1 ARO1 SAM37 PAI3 RCY1 MRPL19 NAR1 FLO5 TRS120 IML2 PHR1 BDH1 LIN1 QRI5 IBA57 APJ1 ALD3 DPS1 CKI1 CBS2 SNA3 SEH1 JEM1 YRF1-7
STP4 MRPL10 HEM15 ISF1 ULP2 SWD3 RPN7 RDI1 MDM34 CHL1 ARF3 AOS1 RGS2 ATO3 WSC4 FKS3 ATP12 MCH4 SRO77 PPN1 MHR1 GAR1 HIF1 RSC4 MSP1
GEP3 MIG2 CCW12 MDM38 GAS2 PNT1 MOT3 UBP11 GCR2 RSM25 APC9 PIC2 AQR1 HNT3 GIP1 MSS18 RSM26 CBS1 SRO7 MPE1 MGE1 SNF2 MDJ1 GAL7 OPI1
PET8 IDS2 OYE2 ESP1 PAH1 HSK3 GDS1 NRK1 PMA2 VAB2 HNT1 COS111 SMP3 ACS1 PAU3 TNA1 TLG1 ATG8 ADK2 SAH1 SIP2 KEX2 ZRG8 PFK1 PCL5
PRB1 NUP188 SUR1 HFI1 YSW1 YML6 FRM2 MSY1 RGI2 REH1 TIM18 MRP2 GWT1 PUF6 MNN5 SUR2 INO1 PHM7 FLO11 BAR1 DNF1 PCT1 CHS5 OSW1 STV1
RPS11A ACE2 PTC2 SFM1 ARX1 LAP2 SUP45 MMR1 HHF1 EUG1 EMC4 LEU4 RPL2A STE5 QDR1 LSB1 AAH1 RPS21B IRC18 PEX34 NAT4 HOC1 IRC7 GNP1 SCS3
JHD2 QCR6 PRE9 OXA1 PSH1 ADH3 PPT1 SIP1 RPM2 DAS1 YAT2 TDA3 CLN1 MET6 PET122 TBS1 HSP12 HFM1 SLS1 MRPL38 PYC2 XDJ1 TUL1 ROX1 GOS1
JIP5 MTM1 ENO1 BET3 YTA12 BCK1 BIT61 PPM1 SCL1 KAP95 APS1 ECM13 DBF20 YIH1 CYC8 DAK2 TOD6 PRP22 RNH1 CDA1 NOP19 HXT1 TMA10 MSF1 ATG27
MLS1 ICY1 DUS3 ILM1 GIC2 GBP2 REC104 LAP3 ECI1 ERG6 NOC2 AGA1 ZRT1 PGS1 SPO20 CBP2 UGX2 CNE1 VPS16 ECM33 FAD1 PAU4 RTG3 HMLALPHA1 FRE6
USB1 SSP1 PUS2 SSK22 RTF1 HIS2 RPS25B GPI1 PAN3 SPC1 DSF1 VID28 MTG2 DPP1 RTT107 PET111 HHT1 MRPL49 RRP5 PEF1 MRK1 SRS2 YAP1 NBP35 ATF2
FAR8 ARG1 RPL31B PAD1 NAG1 CTF19 HXT10 NCE102 GSP2 NOG2 YHB1 MRP20 BIO2 MSH5 USV1 ATG11 ACT1 ATG41 YET1 COX18 MRPL22 TY1A-NL2 OPT2 SDH5 HSP78
ERG25 MBA1 SIC1 SSL1 RSN1 CCE1
